# peptidyl-arginine 3-dioxygenase activity

Organism: Escherichia coli K-12
Source: Gene Ontology annotations
Aspect: molecular function
Evidence codes: IEA electronic annotation

Catalyzes the reaction: 2-oxoglutarate + [protein]-L-arginine + O2 = [protein]-(3R)-3-hydroxy-L-arginine + CO2 + succinate.

Genes annotated directly (1):
- roxA (50S ribosomal protein L16-arginine 3-hydroxylase): enables, IEA

Identifier: GO:0106157
Synonyms: L-arginine 3-hydroxylase activity
Parent terms: is a 2-oxoglutarate-dependent dioxygenase activity; is a catalytic activity, acting on a protein
